GO term: negative regulation of bone resorption
Species: Rattus norvegicus
Database: Gene Ontology annotations
Description: Any process that stops, prevents, or reduces the frequency, rate or extent of bone resorption.
Identifier: GO:0045779
Synonyms: down regulation of bone resorption; down-regulation of bone resorption; downregulation of bone resorption
Parent terms: is a regulation of bone resorption; is a negative regulation of bone remodeling
Regulates: negatively regulates bone resorption
Aspect: biological process
Evidence codes: IBA biological aspect of ancestor; IDA direct assay; IEA electronic annotation; IMP mutant phenotype; ISO sequence orthology; ISS sequence or structural similarity

Genes annotated directly (14):
- Cd38 (CD38 molecule): involved in, IDA PMID:10477767
- Kiss1 (KiSS-1 metastasis-suppressor): involved in, ISS; ISO
- Il6 (interleukin 6): involved in, ISO
- Cartpt (CART prepropeptide): involved in, IBA; IEA; ISO
- Cyp19a1 (cytochrome P450, family 19, subfamily a, polypeptide 1): involved in, IMP PMID:8694895
- Vegfa (vascular endothelial growth factor A): involved in, IMP PMID:15312247
- Calca (calcitonin-related polypeptide alpha): involved in, IEA; ISO
- Inpp5d (inositol polyphosphate-5-phosphatase D): acts upstream of or within, ISO | involved in, IBA
- Tmem119 (transmembrane protein 119): involved in, ISO
- Kiss1r (KISS1 receptor): involved in, ISS; ISO
- Csk (C-terminal Src kinase): involved in, IDA PMID:10411542
- Gpr137b (G protein-coupled receptor 137B): involved in, ISO
- Dusp18 (dual specificity phosphatase 18): involved in, ISS; ISO
- Tnfrsf11b (TNF receptor superfamily member 11B): involved in, IMP PMID:11839361; IDA PMID:16912914

Genes annotated directly: acts upstream of or within, ISO (7):
- Cldn18 (claudin 18)
- Ceacam1 (CEA cell adhesion molecule 1)
- Fshr (follicle stimulating hormone receptor)
- Ubash3b (ubiquitin associated and SH3 domain containing, B)
- P2rx7 (purinergic receptor P2X 7)
- Iapp (islet amyloid polypeptide)
- Hamp (hepcidin antimicrobial peptide)
